neural plate mediolateral regionalization (GO:0021998)
Mus musculus, miEAA, GO Annotations indirect mature

microRNAs (7):
- mmu-miR-26a-5p
- mmu-miR-15a-5p
- mmu-miR-122-5p
- mmu-miR-324-3p
- mmu-miR-27a-3p
- mmu-let-7b-5p
- mmu-miR-503-5p
